DPF3 (double PHD fingers 3)
Homo sapiens, ChEA3, Enrichr query co-occurrence library

Content: the 300 genes that most often appear with the factor in gene lists submitted for enrichment analysis

Co-occurring genes (297):
ANK1, PTP4A3, PXDN, SERPINB8, LRIG1, DLEC1, MGLL, HHAT, KIF26B, NAV2, DDR2, NCOA3, CELSR1, TINAGL1, PLPPR3, NRP1, HOOK1, KCNMA1, AURKB, CACNA1A, COL5A1, NFIA, FOS, BHLHE40, HOOK2,
SMIM29, TNS1, FGFR1, LGALS12, CHD6, EPHA4, SOX6, PCDH9, EGR1, ZBTB16, AFF3, PDE4D, MEF2C, NEDD4L, CDH13, LMO7, MEIS2, IGFBP5, LPAR1, CADPS2, EBF1, PLXNA2, MRTFA, ZFHX3, PDPK1,
PROX1, NR3C2, DPYSL2, EPAS1, TRPM2, NTM, GFRA1, KIT, CCND1, NTRK2, NFIB, SGK1, PRKCA, SEMA6A, NCAM1, RGMA, AKAP12, FRMD4A, JUN, RELN, FBXO32, ZEB2, DTNA, BACH2, CASZ1,
TENM4, SOX9, SORBS1, IGFBP3, CREB5, TGFB2, CDH4, MYLK, GLIS3, MICAL2, LOXL2, GPAT3, SRGAP3, MLF2, ROBO1, GADD45A, CCND2, ST3GAL1, SORCS2, NCKAP5, SULF2, RORA, MEIS1, CCN1, ANK3,
EGFR, BCL11B, PIK3R1, FANCA, NEGR1, VSIG2, SLIT2, TCF7L2, POPDC1, TIMP3, ZFPM2, SEMA6D, PIGU, ZBTB20, ADAM12, PLXNA4, CLMN, THBS1, MTSS1, TENT5C, HECA, MN1, CDKN1A, ANK2, CDH11,
LTBP1, KALRN, UBASH3B, NR2F2, SETBP1, IQGAP2, DYSF, DAB1, ARHGAP24, SYNE1, DUSP5, TOX, LIMCH1, CACNA1C, NFIX, NDRG1, SEMA5A, SORBS2, DUSP6, BCL11A, SATB1, NEBL, PRKCSH, DUSP4, THSD4,
RUNX1, ABLIM1, FRMD4B, ID2, ABCA1, SMAD3, NPRL3, PREX1, AUTS2, PODXL, RBMS3, ATP1B2, ATP1B1, MAFB, ITPR1, TNS3, KCTD12, BCL6, ATF3, EFNB2, PRNP, PDE4B, TRAF3, CTDSP2, PPARGC1A,
SLC4A4, FOSL2, ADM, PKNOX2, NR4A2, TNIK, HEY1, PLPP3, EGLN3, NR2F1, PRICKLE1, CXCR4, MAML3, CXCL12, CLSTN2, CDK6, CADM1, AGAP1, COL4A1, GAS7, PXMP2, MYOF, ITGA6, FGFR2, INPP4B,
SIPA1L2, PCDHB16, ENC1, NELL2, ETS1, EFNA5, CLIC6, ITM2C, PCDHGA5, CPA4, REEP1, PLXNC1, TNC, DDIT4, HDAC9, SDK1, FRY, FHOD3, AHNAK, LPIN1, DUSP10, PLEKHA6, SAMD4A, UNC5B, MATN2,
PRKCE, FBN2, FLNC, FLNB, ABTB2, CHST11, MDGA1, CORO2B, CAMK2B, MAPT, SLC1A3, ESRRG, MECOM, TPM1, SLIT1, ZFP36L1, CDKN1C, ZMIZ1, WNT5A, DLGAP1, IRS2, NCALD, SLC8A1, PBX1, NPPC,
NRG1, MAF, NT5E, VCAN, KHDRBS3, CREB3L1, RUNX1T1, NR4A3, PDZRN3, AQP1, POLR1G, COL4A2, BMPER, SPOCK1, CACNA2D3, THRB, PHLDB2, KIAA1217, SOX5, SYNM, RGS6, SVIL, FN1, SLCO3A1, CCBE1,
TOX2, CXCL10, CYP26B1, RBFOX1, PDGFRA, SERPINE2, ESR1, CITED2, TNFRSF19, FGF1, LGALSL, DHX8, RAP1GAP2, PTPRM, DPYSL3, BTG2, ZHX2, ADAMTS1, PMEPA1, DST, TGFBR3, PALLD
